Organism: Homo sapiens
Source: DGIdb

Targets (8):
- CYP3A4 (cytochrome P450 family 3 subfamily A member 4): DTC
- CYP2C9 (cytochrome P450 family 2 subfamily C member 9): DTC
- MAPT (microtubule associated protein tau): DTC
- RYR3 (ryanodine receptor 3): inhibitor; ChEMBL, GuideToPharmacology
- CYP2D6 (cytochrome P450 family 2 subfamily D member 6 (gene/pseudogene)): DTC
- RYR1 (ryanodine receptor 1): inhibitor; ChEMBL, GuideToPharmacology, PharmGKB, TEND, TTD, TdgClinicalTrial
- CYP1A2 (cytochrome P450 family 1 subfamily A member 2): DTC
- CYP2C19 (cytochrome P450 family 2 subfamily C member 19): DTC

Compound: DANTROLENE
